Organism: Homo sapiens
Source: CellMarker 2.0
Tissue: Embryonic stem cell
Condition: normal

Marker genes (1):
- LMO2 (LIM domain only 2): experiment (PMID 32231307)

Cell type: Hematopoietic stem cell, Embryonic stem cell
Cell Ontology: CL:0000037
Papers: Single-cell chromatin accessibility maps reveal regulatory programs driving early mouse organogenesis. Nature cell biology 2020 (PMID 32231307)
